Parkinson's disease
Xenopus laevis, Alliance of Genome Resources disease annotations

A synucleinopathy that has material basis in degeneration of the central nervous system that often impairs motor skills, speech, and other functions.

Identifier: DOID:14330
Synonyms: idiopathic Parkinson's disease; idiopathic Parkinson disease; Lewy Body Parkinson's Disease; Lewy Body Parkinson Disease; Paralysis Agitans; Parkinson disease
Parent terms: is a synucleinopathy; is a Parkinsonism
Child terms with annotated genes: late onset Parkinson's disease (23); early-onset Parkinson's disease (14); dopamine transporter deficiency syndrome (3); amyotrophic lateral sclerosis-parkinsonism/dementia complex 1 (2)
Evidence codes: IEA electronic annotation

Associated genes (193):
- gigyf2.S: implicated via orthology, IEA based on GIGYF2 (Hsa)
- gstm1.S: implicated via orthology, IEA based on GSTM1 (Hsa)
- grk5.L: implicated via orthology, IEA based on GRK5 (Hsa)
- apoa1.L: marker via orthology, IEA based on APOA1 (Hsa)
- ndufa13.L: marker via orthology, IEA based on NDUFA13 (Hsa)
- il1b.L: implicated via orthology, IEA based on IL1B (Hsa)
- ddc.L: implicated via orthology, IEA based on DDC (Hsa)
- igf1r.L: marker via orthology, IEA based on IGF1R (Hsa)
- nr4a2.L: implicated via orthology, IEA based on NR4A2 (Hsa)
- ngfr.S: marker via orthology, IEA based on NGFR (Hsa)
- ephx1.S: implicated via orthology, IEA based on EPHX1 (Hsa)
- ogg1.L: marker via orthology, IEA based on OGG1 (Hsa)
- dbh.L: marker via orthology, IEA based on DBH (Hsa) | implicated via orthology, IEA based on DBH (Hsa)
- sncb.S: marker via orthology, IEA based on SNCB (Hsa) | implicated via orthology, IEA based on SNCB (Hsa)
- vdac1.S: marker via orthology, IEA based on VDAC1 (Hsa)
- anxa5.L: marker via orthology, IEA based on ANXA5 (Hsa)
- ppargc1a.S: implicated via orthology, IEA based on PPARGC1A (Hsa) | marker via orthology, IEA based on PPARGC1A (Hsa)
- slc11a2.S: implicated via orthology, IEA based on SLC11A2 (Hsa)
- vdr.S: implicated via orthology, IEA based on VDR (Hsa)
- akt1.L (AKT serine/threonine kinase 1 L homeolog): implicated via orthology, IEA based on AKT1 (Hsa)
- casp3.L: implicated via orthology, IEA based on CASP3 (Hsa)
- tcn2.L: implicated via orthology, IEA based on TCN2 (Hsa)
- bdnf.S: marker via orthology, IEA based on BDNF (Hsa)
- lrrk2.L: implicated via orthology, IEA based on LRRK2 (Hsa)
- il1b.S: implicated via orthology, IEA based on IL1B (Hsa)
- htt.L: implicated via orthology, IEA based on HTT (Hsa)
- igf2.L: marker via orthology, IEA based on IGF2 (Hsa)
- ache.S: marker via orthology, IEA based on ACHE (Hsa)
- dnajc13.S: implicated via orthology, IEA based on DNAJC13 (Hsa)
- erbb2.S: marker via orthology, IEA based on ERBB2 (Hsa)
- hmox1.S: implicated via orthology, IEA based on HMOX1 (Hsa)
- sncaip.L: implicated via orthology, IEA based on SNCAIP (Hsa)
- hspa9.S: implicated via orthology, IEA based on HSPA9 (Hsa)
- atm.L: implicated via orthology, IEA based on ATM (Hsa)
- epo.L (erythropoietin L homeolog): implicated via orthology, IEA based on EPO (Hsa)
- sh3gl2.L: implicated via orthology, IEA based on SH3GL2 (Hsa)
- abl1.S: marker via orthology, IEA based on ABL1 (Hsa)
- en1.L (engrailed homeobox 1 L homeolog): implicated via orthology, IEA based on EN1 (Hsa)
- dnajc13.L: implicated via orthology, IEA based on DNAJC13 (Hsa)
- tcn2.S (transcobalamin 2 S homeolog): implicated via orthology, IEA based on TCN2 (Hsa)
- bdnf.L: marker via orthology, IEA based on BDNF (Hsa)
- pla2g6.S: implicated via orthology, IEA based on PLA2G6 (Hsa)
- dnajc6.S: implicated via orthology, IEA based on DNAJC6 (Hsa)
- hnmt.L (histamine N-methyltransferase L homeolog): implicated via orthology, IEA based on HNMT (Hsa)
- app.S: implicated via orthology, IEA based on APP (Hsa)
- ddc.S: implicated via orthology, IEA based on DDC (Hsa)
- crh.S: marker via orthology, IEA based on CRH (Hsa)
- sod1.S: implicated via orthology, IEA based on SOD1 (Hsa)
- tardbp.S: implicated via orthology, IEA based on TARDBP (Hsa)
- tfam.L: implicated via orthology, IEA based on TFAM (Hsa)
- crh.L: marker via orthology, IEA based on CRH (Hsa)
- akt1.S: implicated via orthology, IEA based on AKT1 (Hsa)
- nefl.S: marker via orthology, IEA based on NEFL (Hsa)
- tmem230.S: implicated via orthology, IEA based on TMEM230 (Hsa)
- dnajc6.L: implicated via orthology, IEA based on DNAJC6 (Hsa)
- phactr2.L: implicated via orthology, IEA based on PHACTR2 (Hsa)
- srrm2.S: marker via orthology, IEA based on SRRM2 (Hsa)
- gigyf2.L: implicated via orthology, IEA based on GIGYF2 (Hsa)
- anxa5.S: marker via orthology, IEA based on ANXA5 (Hsa)
- htra2.S: implicated via orthology, IEA based on HTRA2 (Hsa)
- ache.L: marker via orthology, IEA based on ACHE (Hsa)
- mapk1.L: implicated via orthology, IEA based on MAPK1 (Hsa)
- sdha.S: marker via orthology, IEA based on SDHA (Hsa)
- sdha.L: marker via orthology, IEA based on SDHA (Hsa)
- polg.L: implicated via orthology, IEA based on POLG (Hsa)
- vip.L: marker via orthology, IEA based on VIP (Hsa)
- sncb.L: implicated via orthology, IEA based on SNCB (Hsa) | marker via orthology, IEA based on SNCB (Hsa)
- grk6.S: implicated via orthology, IEA based on GRK6 (Hsa)
- mapt.L: implicated via orthology, IEA based on MAPT (Hsa)
- ndufv2.L: implicated via orthology, IEA based on NDUFV2 (Hsa)
- tmem230.L: implicated via orthology, IEA based on TMEM230 (Hsa)
- ptgis.L (prostaglandin I2 (prostacyclin) synthase L homeolog): implicated via orthology, IEA based on PTGIS (Hsa)
- fas.S: marker via orthology, IEA based on FAS (Hsa)
- gdf5.L: implicated via orthology, IEA based on GDF5 (Hsa)
- cyp1a1.L (cytochrome P450 family 1 subfamily A member 1 L homeolog): implicated via orthology, IEA based on CYP1A1 (Hsa)
- creb1.L: implicated via orthology, IEA based on CREB1 (Hsa)
- chrnb3.S: implicated via orthology, IEA based on CHRNB3 (Hsa)
- gdnf.L: marker via orthology, IEA based on GDNF (Hsa)
- hspa9.L: implicated via orthology, IEA based on HSPA9 (Hsa)
- drd5.S: marker via orthology, IEA based on DRD5 (Hsa)
- vps35.L: implicated via orthology, IEA based on VPS35 (Hsa)
- nedd8.L (neural precursor cell expressed, developmentally down-regulated 8 L homeolog): marker via orthology, IEA based on NEDD8 (Hsa)
- synj1.L: implicated via orthology, IEA based on SYNJ1 (Hsa)
- hmox1.L: implicated via orthology, IEA based on HMOX1 (Hsa)
- tardbp.L: implicated via orthology, IEA based on TARDBP (Hsa)
- grn.L: marker via orthology, IEA based on GRN (Hsa)
- ephx2.L: implicated via orthology, IEA based on EPHX2 (Hsa)
- vps35.S: implicated via orthology, IEA based on VPS35 (Hsa)
- rab32.L: implicated via orthology, IEA based on RAB32 (Hsa)
- cck.S: implicated via orthology, IEA based on CCK (Hsa)
- ngfr.L: marker via orthology, IEA based on NGFR (Hsa)
- eif2ak2.L: implicated via orthology, IEA based on EIF2AK2 (Hsa)
- b2m.S: marker via orthology, IEA based on B2M (Hsa)
- parp1.L: implicated via orthology, IEA based on PARP1 (Hsa)
- mapk1.S: implicated via orthology, IEA based on MAPK1 (Hsa)
- drd5.L: marker via orthology, IEA based on DRD5 (Hsa)
- ephx1.L: implicated via orthology, IEA based on EPHX1 (Hsa)
- cast.S: marker via orthology, IEA based on CAST (Hsa)
- fbxo7.L: implicated via orthology, IEA based on FBXO7 (Hsa)
- slc18a2.S: marker via orthology, IEA based on SLC18A2 (Hsa) | implicated via orthology, IEA based on SLC18A2 (Hsa)
- cyp1a1.S: implicated via orthology, IEA based on CYP1A1 (Hsa)
- synj1.S: implicated via orthology, IEA based on SYNJ1 (Hsa)
- park7.S: implicated via orthology, IEA based on PARK7 (Hsa)
- ppp2ca.S: marker via orthology, IEA based on PPP2CA (Hsa)
- casp3.2.L: implicated via orthology, IEA based on CASP3 (Hsa)
- nedd8.S: marker via orthology, IEA based on NEDD8 (Hsa)
- apoe.L: marker via orthology, IEA based on APOE (Hsa)
- srrm2.L: marker via orthology, IEA based on SRRM2 (Hsa)
- cast.L: marker via orthology, IEA based on CAST (Hsa)
- gsto1.L: implicated via orthology, IEA based on GSTO1 (Hsa)
- esr2.L (estrogen receptor 2 L homeolog): implicated via orthology, IEA based on ESR2 (Hsa)
- gdnf.S: marker via orthology, IEA based on GDNF (Hsa)
- park7.L: implicated via orthology, IEA based on PARK7 (Hsa)
- gpr37.S (G protein-coupled receptor 37 (endothelin receptor type B-like) S homeolog): implicated via orthology, IEA based on GPR37 (Hsa)
- erbb2.L (erb-b2 receptor tyrosine kinase 2 L homeolog): marker via orthology, IEA based on ERBB2 (Hsa)
- grk5.S: implicated via orthology, IEA based on GRK5 (Hsa)
- uchl1.S: implicated via orthology, IEA based on UCHL1 (Hsa)
- rab32.S: implicated via orthology, IEA based on RAB32 (Hsa)
- sh3gl2.S: implicated via orthology, IEA based on SH3GL2 (Hsa)
- a2m.S: implicated via orthology, IEA based on A2M (Hsa)
- agtr1.L (angiotensin II receptor type 1 L homeolog): marker via orthology, IEA based on AGTR1 (Hsa)
- egf.L: marker via orthology, IEA based on EGF (Hsa)
- dbh.S: implicated via orthology, IEA based on DBH (Hsa) | marker via orthology, IEA based on DBH (Hsa)
- sod1.L (superoxide dismutase 1 L homeolog): implicated via orthology, IEA based on SOD1 (Hsa)
- vdac1.L: marker via orthology, IEA based on VDAC1 (Hsa)
- igf2.S: marker via orthology, IEA based on IGF2 (Hsa)
- gsto1.S: implicated via orthology, IEA based on GSTO1 (Hsa)
- slc11a2.L: implicated via orthology, IEA based on SLC11A2 (Hsa)
- nos1.S: marker via orthology, IEA based on NOS1 (Hsa)
- agtr1.S: marker via orthology, IEA based on AGTR1 (Hsa)
- gdf5.S: implicated via orthology, IEA based on GDF5 (Hsa)
- mapt.S: implicated via orthology, IEA based on MAPT (Hsa)
- hspa8.L: implicated via orthology, IEA based on HSPA8 (Hsa)
- afdn.S: marker via orthology, IEA based on AFDN (Hsa)
- grk6.L (G protein-coupled receptor kinase 6 L homeolog): implicated via orthology, IEA based on GRK6 (Hsa)
- snca.S: implicated via orthology, IEA based on SNCA (Hsa)
- gsto2.L: implicated via orthology, IEA based on GSTO2 (Hsa)
- crp.2.S: marker via orthology, IEA based on CRP (Hsa)
- gstp1.L: implicated via orthology, IEA based on GSTP1 (Hsa)
- epo.S: implicated via orthology, IEA based on EPO (Hsa)
- gstt1.L: implicated via orthology, IEA based on GSTT1 (Hsa)
- tfam.S: implicated via orthology, IEA based on TFAM (Hsa)
- faslg.S: marker via orthology, IEA based on FASLG (Hsa)
- vdr.L: implicated via orthology, IEA based on VDR (Hsa)
- ndufb8.S: marker via orthology, IEA based on NDUFB8 (Hsa)
- nos1.L: marker via orthology, IEA based on NOS1 (Hsa)
- hmgcr.S: implicated via orthology, IEA based on HMGCR (Hsa)
- crp.4.L: marker via orthology, IEA based on CRP (Hsa)
- apoe.S: marker via orthology, IEA based on APOE (Hsa)
- chrnb3.L: implicated via orthology, IEA based on CHRNB3 (Hsa)
- nefl.L (neurofilament light chain L homeolog): marker via orthology, IEA based on NEFL (Hsa)
- fbxo7.S: implicated via orthology, IEA based on FBXO7 (Hsa)
- gpr37.L: implicated via orthology, IEA based on GPR37 (Hsa)
- snca.L (synuclein alpha L homeolog): implicated via orthology, IEA based on SNCA (Hsa)
- septin4.L: marker via orthology, IEA based on SEPTIN4 (Hsa)
- uchl1.L: implicated via orthology, IEA based on UCHL1 (Hsa)
- crp.L: marker via orthology, IEA based on CRP (Hsa)
- th.S (tyrosine hydroxylase S homeolog): implicated via orthology, IEA based on TH (Hsa)
- b2m.L: marker via orthology, IEA based on B2M (Hsa)
- ppargc1a.L: marker via orthology, IEA based on PPARGC1A (Hsa) | implicated via orthology, IEA based on PPARGC1A (Hsa)
- casp3.2.S: implicated via orthology, IEA based on CASP3 (Hsa)
- casp9.S: implicated via orthology, IEA based on CASP9 (Hsa)
- sncg.L: marker via orthology, IEA based on SNCG (Hsa)
- app.L: implicated via orthology, IEA based on APP (Hsa)
- faslg.L: marker via orthology, IEA based on FASLG (Hsa)
- serpinf1.L: marker via orthology, IEA based on SERPINF1 (Hsa)
- apaf1.L: marker via orthology, IEA based on APAF1 (Hsa)
- en1.S: implicated via orthology, IEA based on EN1 (Hsa)
- ndufb8.L (NADH:ubiquinone oxidoreductase subunit B8 L homeolog): marker via orthology, IEA based on NDUFB8 (Hsa)
- lpcat1.S: marker via orthology, IEA based on LPCAT1 (Hsa)
- abl1.L: marker via orthology, IEA based on ABL1 (Hsa)
- phactr2.S: implicated via orthology, IEA based on PHACTR2 (Hsa)
- vip.S: marker via orthology, IEA based on VIP (Hsa)
- igf1r.S: marker via orthology, IEA based on IGF1R (Hsa)
- creb1.S (cAMP responsive element binding protein 1 S homeolog): implicated via orthology, IEA based on CREB1 (Hsa)
- crp.2.L: marker via orthology, IEA based on CRP (Hsa)
- apoa1.S: marker via orthology, IEA based on APOA1 (Hsa)
- cck.L: implicated via orthology, IEA based on CCK (Hsa)
- mtrr.L: implicated via orthology, IEA based on MTRR (Hsa)
- hmgcr.L: implicated via orthology, IEA based on HMGCR (Hsa)
- pla2g6.L: implicated via orthology, IEA based on PLA2G6 (Hsa)
- maob.L: implicated via orthology, IEA based on MAOB (Hsa)
- hnmt.S: implicated via orthology, IEA based on HNMT (Hsa)
- sncg.S: marker via orthology, IEA based on SNCG (Hsa)
- egfr.L: marker via orthology, IEA based on EGFR (Hsa)
- sncaip.S (synuclein alpha interacting protein S homeolog): implicated via orthology, IEA based on SNCAIP (Hsa)
- egfr.S: marker via orthology, IEA based on EGFR (Hsa)
- th.L (tyrosine hydroxylase L homeolog): implicated via orthology, IEA based on TH (Hsa)
- htt.S: implicated via orthology, IEA based on HTT (Hsa)
- nr4a2.S (nuclear receptor subfamily 4 group A member 2 S homeolog): implicated via orthology, IEA based on NR4A2 (Hsa)
- afdn.L: marker via orthology, IEA based on AFDN (Hsa)
- maob.S: implicated via orthology, IEA based on MAOB (Hsa)
- slc18a2.L: implicated via orthology, IEA based on SLC18A2 (Hsa) | marker via orthology, IEA based on SLC18A2 (Hsa)

Further genes annotated to more specific terms (22):
psap.S, adh1c.S, tbp.L, atxn2.S, uqcrc1.L, vps13c.L, eif4g1.S, eif4g1.L, atxn2.L, rab39b.S, atxn3.S, rab39b.L, adh1c.L, ptpa.S, trpm7.S, ptpa.L, psap.L, mtfp1.L, slc6a3.S, tbp.S, atxn3.L, trpm7.L
